Organism: Mus musculus
Source: miEAA, NPInter mature

microRNAs (3):
mmu-miR-145a-3p, mmu-miR-93-3p, mmu-miR-705

microRNA set: Rpsa
